positive regulation by host of viral genome replication (GO:0044829)
Mus musculus, miEAA, GO Annotations indirect mature

microRNAs (29):
- mmu-miR-10a-5p
- mmu-miR-10b-5p
- mmu-miR-1195
- mmu-miR-124-3p
- mmu-miR-149-5p
- mmu-miR-24-3p
- mmu-miR-290a-5p
- mmu-miR-292a-5p
- mmu-miR-297b-3p
- mmu-miR-301b-3p
- mmu-miR-3074-1-3p
- mmu-miR-3089-5p
- mmu-miR-339-5p
- mmu-miR-340-5p
- mmu-miR-451a
- mmu-miR-466a-3p
- mmu-miR-466d-3p
- mmu-miR-466e-3p
- mmu-miR-466n-3p
- mmu-miR-467f
- mmu-miR-467g
- mmu-miR-5110
- mmu-miR-541-5p
- mmu-miR-665-3p
- mmu-miR-669f-3p
- mmu-miR-669m-3p
- mmu-miR-694
- mmu-miR-706
- mmu-miR-758-3p
